NONHSAG029335
Homo sapiens, miEAA, NPInter mature

microRNAs (53):
hsa-miR-93-3p, hsa-miR-29b-2-5p, hsa-miR-892c-3p, hsa-miR-4644, hsa-miR-16-1-3p, hsa-miR-1224-3p, hsa-miR-195-3p, hsa-miR-452-3p, hsa-miR-758-3p, hsa-miR-145-3p, hsa-miR-503-3p, hsa-miR-3167, hsa-miR-18a-3p, hsa-miR-382-5p, hsa-miR-613, hsa-miR-18b-5p, hsa-miR-876-5p, hsa-miR-424-5p, hsa-miR-140-3p, hsa-miR-1197, hsa-miR-3118, hsa-miR-134-5p, hsa-miR-106b-3p, hsa-miR-199a-5p, hsa-miR-146a-3p,
hsa-miR-15b-5p, hsa-miR-20b-3p, hsa-miR-6835-3p, hsa-miR-497-3p, hsa-miR-7153-5p, hsa-miR-224-5p, hsa-miR-4676-3p, hsa-miR-4782-5p, hsa-miR-5195-3p, hsa-miR-4735-5p, hsa-miR-106a-3p, hsa-miR-526b-3p, hsa-miR-5688, hsa-miR-29a-5p, hsa-miR-152-3p, hsa-miR-146b-5p, hsa-miR-495-3p, hsa-miR-519d-3p, hsa-miR-219a-5p, hsa-miR-490-3p, hsa-miR-487b-3p, hsa-miR-491-3p, hsa-miR-154-3p, hsa-miR-330-3p, hsa-miR-302d-3p,
hsa-miR-199b-5p, hsa-miR-375-3p, hsa-miR-103a-2-5p
